Organism: Homo sapiens
Source: miEAA, GO Annotations indirect mature

microRNAs (13):
hsa-miR-1262, hsa-miR-26b-5p, hsa-miR-3652, hsa-miR-4430, hsa-miR-4505, hsa-miR-4701-3p, hsa-miR-5589-5p, hsa-miR-5787, hsa-miR-6736-5p, hsa-miR-6760-5p, hsa-miR-6776-5p, hsa-miR-6842-3p, hsa-miR-889-5p

microRNA set: regulation of bundle of His cell action potential (GO:0098905)
